# tryptophan-tRNA ligase activity

Organism: Arabidopsis thaliana
Source: Gene Ontology annotations
Aspect: molecular function
Evidence codes: IBA biological aspect of ancestor; IEA electronic annotation

Catalysis of the reaction: ATP + L-tryptophan + tRNA(Trp) = AMP + diphosphate + L-tryptophanyl-tRNA(Trp).

Genes annotated directly (2):
- AT3G04600 (Nucleotidylyl transferase superfamily protein): enables, IEA; IBA
- OVA4 (Nucleotidylyl transferase superfamily protein): enables, IEA; IBA

Identifier: GO:0004830
Synonyms: tryptophanyl-tRNA synthetase activity
Parent terms: is a aminoacyl-tRNA ligase activity
